Relations of Homo sapiens STAMBP in curated interaction databases, through Pathway Commons

STAMBP interacts with AFP (IntAct/BioGRID) [PMID 19615732]; AGO4 (BioGRID) [PMID 33961781]; ALAS1 (IntAct/BioGRID/HPRD) [PMID 16730941]; AMBRA1 (BioGRID) [PMID 32453962]; AMN (IntAct/BioGRID/HPRD) [PMID 16730941]; AP2A1 (IntAct/BioGRID) [PMID 28514442, 33961781]; APOBEC3A (IntAct/BioGRID) [PMID 32296183]; ATG101 (BioGRID) [PMID 32453962]; ATG13 (BioGRID) [PMID 32453962]; ATXN1 (IntAct) [PMID 32814053]; BMP2K (IntAct/BioGRID) [PMID 28514442, 33961781, 35452674]; BMPR1B (HPRD) [PMID 11483516]; BTF3 (BioGRID) [PMID 33644029]; C10orf88 (BioGRID) [PMID 33961781]; CASR (BioGRID) [PMID 16854379]; CCL27 (HPRD) [PMID 16730941]; CCT5 (IntAct) [PMID 32814053]; CDKL3 (IntAct/BioGRID) [PMID 26186194, 28514442, 33961781]; CHMP1A (IntAct/DIP/BioGRID/HPRD) [PMID 16730941, 16760479, 17711858, 21827950, 21988832, 26186194 and 2 more]; CHMP1B (IntAct/DIP/BioGRID/HPRD) [PMID 16730941, 16760479, 17711858, 21827950, 21988832, 25416956 and 2 more]; CHMP2A (IntAct/BioGRID) [PMID 16730941, 16760479, 17159328, 28514442, 33961781]; CHMP3 (IntAct/DIP/BioGRID/HPRD) [PMID 16431367, 16730941, 16760479, 17146056, 17159328, 17261583 and 11 more]; CHMP4A (IntAct/BioGRID) [PMID 16730941, 17711858]; CHMP4B (IntAct/BioGRID/HPRD) [PMID 16730941, 17711858]; CHMP4C (IntAct/BioGRID) [PMID 17711858].
STAMBP interacts with CHMP5 (IntAct/BioGRID) [PMID 17711858, 21988832]; CIMAP1C (IntAct/BioGRID) [PMID 26186194, 28514442, 33961781]; CLINT1 (IntAct/BioGRID) [PMID 19615732, 28514442, 33961781]; CLTA (IntAct/BioGRID) [PMID 19615732]; CLTC (IntAct/BioGRID) [PMID 16431367, 16716190, 26496610]; CLTCL1 (IntAct/BioGRID) [PMID 26186194, 28514442, 33961781]; CTNNBL1 (IntAct/BioGRID) [PMID 16730941]; CYP2C9 (IntAct/BioGRID) [PMID 21988832]; DISC1 (IntAct) [PMID 31413325]; DSCR9 (IntAct) [PMID 35914814]; EGFR (BioGRID) [PMID 15314065, 34102455]; EPS15 (HPRD) [PMID 14755250]; FCGR2A (BioGRID) [PMID 33961781]; FDPS (BioGRID) [PMID 22863883]; FSD1 (BioGRID) [PMID 33961781]; GAK (IntAct/BioGRID) [PMID 26186194, 28514442, 33961781]; GCGR (BioGRID) [PMID 32967969]; GJA1 (BioGRID) [PMID 25070368]; GRAP2 (IntAct/BioGRID/HPRD) [PMID 10224278, 12176364, 16189514, 16730941, 20159979, 26186194 and 3 more]; GRB2 (IntAct/BioGRID/HPRD) [PMID 12810066, 16730941, 19615732, 20159979, 20936779, 21706016 and 5 more]; GTSE1 (IntAct/BioGRID) [PMID 26496610, 28514442, 33961781]; HNF4A (BIND) [PMID 14988562]; IFITM1 (BioGRID) [PMID 34709727]; IFITM3 (BioGRID) [PMID 34709727]; IGHG2 (IntAct) [PMID 28514442].
STAMBP interacts with IL1RL2 (BioGRID) [PMID 29176319]; ITGA5 (IntAct/BioGRID) [PMID 21988832]; JPH3 (IntAct) [PMID 32814053]; KIF7 (IntAct/BioGRID) [PMID 26496610]; KLHL24 (BioGRID) [PMID 33961781]; LCP2 (IntAct) [PMID 12773374]; MAP2K5 (IntAct/BioGRID/HPRD) [PMID 16730941]; MAP3K2 (BioGRID) [PMID 24975362]; MIX23 (BioGRID) [PMID 26344197]; MLKL (BioGRID) [PMID 34999730]; NLRP3 (BioGRID) [PMID 32003754, 33253913]; NLRP7 (BioGRID) [PMID 28492230]; NTPCR (IntAct/BioGRID) [PMID 21988832]; OTUB1 (IntAct/BioGRID) [PMID 19615732]; PHLDA1 (HPRD) [PMID 11369516]; PIK3C2A (IntAct/BioGRID) [PMID 19615732, 26186194, 28514442, 33961781]; PJA1 (BioGRID) [PMID 22626734]; PLEKHA4 (BioGRID) [PMID 31091453]; PPP2R5B (BioGRID) [PMID 28514442]; PRKN (IntAct/BioGRID) [PMID 32814053, 35256949]; PSMD7 (BioGRID) [PMID 26344197]; PTPN11 (BioGRID) [PMID 26344197]; RAI14 (BioGRID) [PMID 36434041]; RALBP1 (IntAct/BioGRID) [PMID 28514442, 33961781]; RB1CC1 (BioGRID) [PMID 32453962].
STAMBP interacts with RBM11 (IntAct) [PMID 35914814]; RDH12 (IntAct/BioGRID) [PMID 28514442, 33961781]; RECQL5 (IntAct/HPRD) [PMID 16169070]; REPS1 (BioGRID) [PMID 33961781]; RIGI (BioGRID) [PMID 32513696]; RNASEH2B (IntAct/BioGRID) [PMID 26496610]; RNF11 (BIND/IntAct/BioGRID/HPRD) [PMID 14755250, 32814053]; RPS27A (DIP) [PMID 23201676]; S100A6 (BioGRID) [PMID 33961781]; SLC25A41 (IntAct/BioGRID) [PMID 28514442, 33961781]; SMAD2 (HPRD) [PMID 14728725]; SMAD6 (IntAct/BioGRID/HPRD) [PMID 11483516]; SMAD7 (BioGRID/HPRD) [PMID 11483516]; SMURF2 (IntAct/BioGRID) [PMID 14755250]; SNCA (BioGRID) [PMID 30021006]; SPG7 (IntAct/BioGRID) [PMID 21988832]; STAM (IntAct/BioGRID/HPRD) [PMID 10383417, 10982817, 12810066, 15314065, 16431367, 16520378 and 6 more]; STAM2 (IntAct/BioGRID/HPRD) [PMID 10899310, 16189514, 16730941, 19060904, 20159979, 27725184 and 1 more]; STAMBPL1 (IntAct/BioGRID) [PMID 28514442, 33961781]; TARDBP (IntAct) [PMID 32814053]; TNFRSF1A (BioGRID) [PMID 24980434]; TP53 (BioGRID) [PMID 27561390]; TRAF6 (BioGRID) [PMID 20622874]; TRIM67 (BioGRID) [PMID 36215168]; TRIP13 (IntAct/BioGRID) [PMID 19060904, 31515488].
STAMBP interacts with UACA (IntAct/BioGRID/HPRD) [PMID 16730941]; UBA52 (DIP) [PMID 23201676]; UBB (IntAct/DIP) [PMID 14562029, 14755250, 23201676, 32814053]; UBC (IntAct/DIP/BioGRID) [PMID 16431367, 19373254, 20622874, 23201676, 23562397, 24151880 and 8 more]; UBE2S (BioGRID) [PMID 20622874]; ULK1 (BioGRID) [PMID 32453962]; USP21 (BioGRID) [PMID 22626734]; USP28 (BioGRID) [PMID 22626734]; USP8 (HPRD) [PMID 17711858]; VAMP8 (BioGRID) [PMID 18388320]; VHL (BioGRID) [PMID 35205757]; VTI1B (IntAct/BioGRID) [PMID 28514442, 33961781].
STAMBP is in a complex with RNF11 (CORUM) [PMID 14755250]; SMURF2 (CORUM) [PMID 14755250].